Gene set: groove
Species: Homo sapiens
Database: Harmonizome dataset GeneRIF Biological Term Annotations
Description: A furrow that may be found on the cell surface. Examples are the cleavage furrow observed during cytokinesis in animal cells, and the cingulum and sulcus found in some dinoflagellates. (Gene Ontology, GO_0097610)
Set type: biological term
Association: gene-biological term associations from literature-supported statements describing functions of genes
Measurement: association by literature curation

Genes (89):
ADRB1 AGO2 ANK2 AOC3 APC APOBEC3A AR AZGP1 BAK1 BAX BCL2L1 BECN1 BRCA1 CAMP CD1B CD34 CD46 CD55 CFAP91 CHEK1 CRKL CRYAB CTDP1 CTSS CXXC1
DCC EEF1A1 EGR1 EP300 F3 GBP2 GRK2 GSK3B GTF2B HDAC9 HLA-A HLA-B HLA-C HLA-DMA HLA-DMB HLA-DRB1 HMGB1 HOXA13 HSPB6 ITGB4 KHDRBS1 KLC1 KLC2 KLK3 MAPK14
MAPKAPK2 MASP1 MECR MEF2B MIR20A NCR2 NECTIN4 NFYA NFYB NFYC NUP98 OGT OSTF1 PDIA2 PITX2 PLEC POLG POLK POLL POLN PTH1R RBBP7 RPS6KA1 SATB1 SCN5A
SEC31A SIAH2 SIGLEC9 SKIL SRPK1 SRPK2 STX6 THAP1 THBS1 TOP1 TP53 USO1 VPS51 YWHAB
